Organism: Schizosaccharomyces pombe
Source: PomBase single-locus phenotype annotations

Genes whose perturbation gives this phenotype (1):
- cwh43 (glycosylceramide biosynthesis protein): cwh43-G753R (amino_acid_mutation, Not assayed or wild type, Other) PMID:30072439

Further genes annotated to more specific terms (3):
siw14, asp1, aps1

Phenotype: increased cellular myo-inositol level
A cell phenotype observed in the vegetative growth phase of the life cycle in which the amount of myo-inositol measured in a cell is higher than normal.
Identifier: FYPO:0006950
Synonyms: increased cellular myo-inositol level during vegetative growth
Parent terms: is a increased level of substance in cell during vegetative growth
Child terms with annotated genes: increased cellular 1,5-IP8 level (3); increased cellular 5-IP7 level (3); increased cellular 1-IP7 level (2)
